Set: Polysyndactyly cardiac malformation
Species: Homo sapiens
Database: Enrichr library Rare Diseases AutoRIF ARCHS4 Predictions
Set type: genes associated with a disease
Resource: https://amp.pharm.mssm.edu/geneshot/

Genes (200):
ABL1 AC013461.1 ACAP3 ACTN2 ADAM11 ADAMTS7 ADCY5 ADCY6 ADD1 ADGRB2 ADGRL1 AFF4 AGAP1 AKAP6 ALPK2 ALPK3 AMOTL1 ANK2 ANKRD52 APP ARHGAP21 ARHGAP35 ARHGEF11 ARHGEF12 ARHGEF17
ARHGEF25 ATN1 ATP2A2 ATRN B4GALNT4 BCAR1 BMPR2 BRSK1 CACNA1C CACNA2D1 CAMSAP2 CDC42BPB CDK16 CEP170B CIC CMYA5 CNOT12 CSNK1E CSRP3 CTIF DAB2IP DAG1 DCHS1 DCTN1 DIP2C
DIRAS1 DKK3 DLG4 DNAJB2 DST DYNC1H1 DYNC1LI2 DYNLL2 EPB41L1 EXOC6B FAM168A FAM168B FBXL19 FHOD3 GDI1 GNB1 GPC1 GPR107 GTF3C1 HDLBP HECTD4 HERC2 HHATL HIPK2 HRC
HSPB7 HSPB8 HUWE1 INPP5A ITGA7 JPH2 KIF13A KIF1A KIF1B KIF1C KLC2 LAMA2 LAMB2 LAMC1 LDB3 LLGL1 LMTK2 LRP1 LYNX1 MACF1 MAP1A MAP4 MAST2 MEGF8 MFN2
MICAL3 MLLT1 MPDZ MPRIP MRAS MTCL2 MTSS2 MXRA7 MYL3 MYOM1 MYOM2 MYOZ2 NACC2 NCKAP1 NCOR2 NCS1 NDRG4 NDST1 NEBL NEO1 NFE2L1 NLGN2 NUMA1 OBSCN OBSL1
PACS2 PAFAH1B1 PALM2AKAP2 PDE4DIP PFKM PHLDB1 PIP5K1C PKD1 PLCG1 PLN PLXNA1 PPP1R12B PRKACA PRRC2A PRRC2B PTK7 PTPN21 PTPRM PTPRS RAB11FIP5 RBFOX2 RBM24 RERE RP11-958N24.1 RUSC2
SAMD4A SASH1 SBF1 SCAF1 SH3PXD2A SIN3B SKI SLC12A4 SLC25A23 SLC25A4 SLC41A1 SMYD1 SNTA1 SORBS1 SORT1 SPEG SPHKAP SPTAN1 SPTBN1 SPTBN2 SREBF2 STYXL2 SVIL SYNPO TAOK2
TEAD1 TEF THRA TLN2 TMEM63B TNNC1 TNPO2 TOM1L2 TRAK1 TRIO TSPAN9 TTN UBR3 UBR4 UNC45B WDFY3 WNK1 WNK2 YWHAG ZBTB47 ZC3H7B ZCCHC14 ZCCHC24 ZFYVE9 ZNF358
